Organism: Homo sapiens
Source: miEAA, miRTarBase mature

microRNAs (30):
- hsa-let-7a-5p
- hsa-let-7b-5p
- hsa-let-7c-5p
- hsa-let-7d-5p
- hsa-let-7e-5p
- hsa-let-7f-5p
- hsa-let-7g-5p
- hsa-let-7i-5p
- hsa-miR-1185-5p
- hsa-miR-1294
- hsa-miR-192-5p
- hsa-miR-193b-3p
- hsa-miR-202-3p
- hsa-miR-215-5p
- hsa-miR-26b-5p
- hsa-miR-3200-5p
- hsa-miR-3605-5p
- hsa-miR-3679-5p
- hsa-miR-376a-5p
- hsa-miR-432-3p
- hsa-miR-432-5p
- hsa-miR-4458
- hsa-miR-4500
- hsa-miR-4649-3p
- hsa-miR-4693-3p
- hsa-miR-539-5p
- hsa-miR-548c-3p
- hsa-miR-5586-3p
- hsa-miR-7162-3p
- hsa-miR-98-5p

microRNA set: NUCB2
